Purpura
Homo sapiens, Harmonizome dataset DisGeNET Gene-Disease Associations

Link: https://www.disgenet.org/browser/0/1/0/C0034150
Set type: disease
Association: gene-disease associations curated from genetic association studies
Measurement: genetic association by data aggregation from genome-wide association and other genetic association studies

Genes (68):
- ACP5 (acid phosphatase 5, tartrate resistant)
- ADA2 (adenosine deaminase 2)
- ADAMTS13 (ADAM metallopeptidase with thrombospondin type 1 motif 13)
- AGT (angiotensinogen)
- ARL6IP6 (ARF like GTPase 6 interacting protein 6)
- ARVCF (ARVCF delta catenin family member)
- C2 (complement C2)
- C4A (complement C4A (Chido/Rodgers blood group))
- C4B (complement C4B (Chido/Rodgers blood group))
- CALR (calreticulin)
- CAT (catalase)
- CD19 (CD19 molecule)
- CD81 (CD81 molecule)
- CFH (complement factor H)
- CFHR1 (complement factor H related 1)
- CFHR3 (complement factor H related 3)
- COMT (catechol-O-methyltransferase)
- CP (ceruloplasmin)
- CR2 (complement C3d receptor 2)
- CTLA4 (cytotoxic T-lymphocyte associated protein 4)
- CTNNB1 (catenin beta 1)
- EDN1 (endothelin 1)
- GLUL (glutamate-ammonia ligase)
- GP1BA (glycoprotein Ib platelet subunit alpha)
- GP1BB (glycoprotein Ib platelet subunit beta)
- GP9 (glycoprotein IX platelet)
- HIRA (histone cell cycle regulator)
- HLA-A (major histocompatibility complex, class I, A)
- HLA-B (major histocompatibility complex, class I, B)
- HLA-DPA1 (major histocompatibility complex, class II, DP alpha 1)
- HLA-DPB1 (major histocompatibility complex, class II, DP beta 1)
- HLA-DRB1 (major histocompatibility complex, class II, DR beta 1)
- ICOS (inducible T cell costimulator)
- IL1B (interleukin 1 beta)
- IL6 (interleukin 6)
- ITGA2B (integrin subunit alpha 2b)
- ITGB3 (integrin subunit beta 3)
- JAK2 (Janus kinase 2)
- JMJD1C (jumonji domain containing 1C)
- MEFV (MEFV innate immunity regulator, pyrin)
- MET (MET proto-oncogene, receptor tyrosine kinase)
- MMP9 (matrix metallopeptidase 9)
- MPL (MPL proto-oncogene, thrombopoietin receptor)
- MS4A1 (membrane spanning 4-domains A1)
- MVK (mevalonate kinase)
- MYD88 (MYD88 innate immune signal transduction adaptor)
- NFKB1 (nuclear factor kappa B subunit 1)
- NFKB2 (nuclear factor kappa B subunit 2)
- NLRC4 (NLR family CARD domain containing 4)
- NLRP3 (NLR family pyrin domain containing 3)
- NPHS2 (NPHS2 stomatin family member, podocin)
- ORAI1 (ORAI calcium release-activated calcium modulator 1)
- PRKCD (protein kinase C delta)
- PROC (protein C, inactivator of coagulation factors Va and VIIIa)
- PROS1 (protein S)
- PRTN3 (proteinase 3)
- PTPN22 (protein tyrosine phosphatase non-receptor type 22)
- RREB1 (ras responsive element binding protein 1)
- SEC24C (SEC24 homolog C, COPII component)
- SH2B3 (SH2B adaptor protein 3)
- SMUG1 (single-strand-selective monofunctional uracil-DNA glycosylase 1)
- STIM1 (stromal interaction molecule 1)
- TBX1 (T-box transcription factor 1)
- TFR2 (transferrin receptor 2)
- TNFRSF13B (TNF receptor superfamily member 13B)
- TNFRSF13C (TNF receptor superfamily member 13C)
- TNFSF12 (TNF superfamily member 12)
- UFD1 (ubiquitin recognition factor in ER associated degradation 1)
